BSX (brain specific homeobox)
Homo sapiens, DoRothEA, low-confidence levels D and E

Confidence scale: A (highest, curated) to E (lowest, predicted from motifs or co-expression)

Confidence E, positive mode of regulation (425):
ZNF337, SLN, TUBGCP4, BLTP1, RAB3GAP1, RANBP9, ARL4A, H2BC5, AQP9, PIAS4, SLC17A1, KL, CALCOCO1, PICALM, CEP350, FCAMR, MDGA1, DNAH6, COL28A1, DPP8, CLSTN3, SPHK1, NRG1, L3MBTL4, MLLT6,
ZNF517, RECQL, AOAH, BET1, CSNK1G1, CNGA3, LCA5L, TAL1, VWA3A, BRINP2, COPA, IFNA16, ADH1B, RYR1, TECTA, LONRF1, AGAP4, FHOD3, EML6, C1orf216, KATNAL2, GCDH, VPS8, CDK8, CYB5B,
CEMP1, SLC7A7, BCAT1, PRAC2, LINC02914, WDR35, ILF3, CNGB3, MYBPC1, CEP76, SLC17A2, PIWIL2, STK35, OR52W1, ENAM, HSPBAP1, SOX3, ALLC, KIF5B, NEU1, MSL1, TBC1D10A, FRMD4A, KRT80, TMEM91,
TBC1D4, MFAP3L, UPF1, TESK2, DICER1, HMGA1, IFI6, SND1, VPS54, APBA2, SYNE1, ZNF280D, LRRC4B, VWC2, ATP6V0A1, LIMK2, LMBRD2, CHD1, ARHGAP18, ANAPC4, SSX4B, OSCP1, UGT2B17, METTL17, ACSF3,
MIGA2, IRX2, TCP1, RICTOR, HTRA4, TMEM161A, GAS7, H3C8, CLLU1, LAPTM4A, MARCKS, SGMS2, PEPD, EBP, GABRA4, EIF4G3, ZNF655, SAMHD1, SLC7A8, SLC18A1, NFATC4, STAT2, MRRF, HLA-DQA2, STON2,
PRP4K, GDI2, ZNF493, OR10H4, C18orf32, RTBDN, C1QL1, CRYL1, LARP1, CMA1, ATP9B, RPS6KB1, HDHD2, MS4A6E, FRMPD3, HMMR, TMPRSS15, HEPACAM, OR2J2, INHBA, NKAIN4, CHRNB1, HIVEP3, ELMO1, TSGA13,
OR13C4, TOX2, NCAPG2, LMO2, VCX3A, C1orf122, SLC35D1, LRCH4, LDAH, VCX3B, DPP4, VTI1A, KIF6, NCAPD2, SCIMP, PIK3C3, TTC3, ISCA1, AFG2B, RFTN1, OR10H3, PRDM10, MEOX1, TRIM31, GSTK1,
ZNF556, STIM2, HMX3, PRKG1, SCN4B, LTBP1, TBC1D20, IFT172, H2AC8, DHRS7C, OTOR, PSME3, TPD52, COL10A1, STAT1, PARP2, DCAF11, MYSM1, CYP3A43, DKK2, MYH9, HIPK3, PRG4, NKAPD1, FBXO25,
INSC, DPP6, KRT23, CHRD, VGLL4, PIP5K1B, RSAD2, MSH6, SELENOO, GRAP2, ARHGEF18, KDM4C, CLDN2, FAM174C, MAP3K8, SYT14, AKT2, SPTLC2, UBR3, MAGEE1, SLC38A1, PRAC1, RMDN2, ABCA7, GAB1,
ESRRB, SEC31A, TNRC6C, ZNF713, PDE4C, SZT2, RNF133, MGRN1, ARHGAP24, OR9Q2, USP1, RPS27A, WDR25, MPPED2, AMBRA1, GUF1, PSMB1, AGPAT4, C6orf62, KLF14, FAS, FOXP2, MAP1S, GOLGA8R, ABCC11,
PIK3C2A, EOMES, NPM2, TGM3, NRL, ALDH1A2, COLQ, PNPO, ANKLE2, PDE4D, GJD4, HSPA9, NFXL1, AKAP9, NUDT7, STAMBP, GPR143, GNG8, HOXD4, FAT4, CPEB4, ANKRD28, MCM9, DIRAS3, UTY,
PLAA, ADD1, SLC5A12, CSN1S1, OR2L5, SLC24A5, ACSL1, CNTNAP5, SRI, OR2L2, APOL6, LRRC2, OR13A1, SLFN12L, NXT2, TLE3, TRAF3IP2, STIL, VMA22, PTH2, SLC25A19, TLR4, ZNF718, OR2L3, C11orf58,
ARMCX1, ZIC5, UGT2B15, FBXL7, GOLGA8O, VPS39, KRT25, UHMK1, CEMIP2, GRK6, MLLT3, PLAAT3, PNRC1, NAGPA, NUCB2, ARFGEF3, PRPF8, SLC35F4, CAPS2, HFE, CALM1, KCNJ13, SSX3, PDZD2, DTHD1,
OR2L8, PFDN4, DEXI, KCNA1, ZNF382, GOLM1, OR2J3, RNF150, SUCLG2, OR2H1, ASB8, OR13C3, CFAP65, NAV1, SOSTDC1, MRPL51, C17orf78, NMRK1, H3C13, GSK3B, PTPN13, APP, DTD1, BLOC1S5, CDSN,
CATIP, DNTTIP2, SMTNL2, PRPS1L1, MAPK8, MYH3, HERC4, CDHR1, REX1BD, GOLT1B, UMOD, USP9Y, CRISPLD1, CLK3, CCT8, OR52A5, SCN8A, GIP, LRRC23, RERG, SHCBP1, DMD, NANOGNB, ABTB3, DAND5,
B9D2, REG1B, CREBRF, TMEM69, BCAS3, ETFA, DHX35, APIP, ATP6V0A4, MAGEF1, RIMS1, CLASP1, OVCH2, SEC14L1, VPS13A, STS, ELP1, SERPINI2, DCP1A, ARID4B, DSG1, TRDMT1, PCDH15, TP53BP1, ALDH1B1,
DELE1, GRAMD1C, TNNC1, PANK1, FZD2, MALT1, IRX2-DT, MYCBP2, TMEM256, ARL16, PRSS3, GPBP1, MAGEB1, COQ10B, HMGN1, PSORS1C2, ZNF644, CA14, GNGT1, ZMYND11, MED8, YIF1B, FAM186A, YWHAQ, GABRG1
